inositol hexakisphosphate 5-kinase activity (GO:0000832)
Homo sapiens, miEAA, GO Annotations indirect mature

microRNAs (82):
- hsa-miR-3613-3p
- hsa-miR-4252
- hsa-miR-541-5p
- hsa-miR-26a-2-3p
- hsa-miR-1277-5p
- hsa-miR-551b-5p
- hsa-miR-98-5p
- hsa-miR-149-5p
- hsa-miR-578
- hsa-miR-190a-3p
- hsa-miR-15a-5p
- hsa-miR-760
- hsa-miR-18a-3p
- hsa-miR-186-3p
- hsa-miR-506-5p
- hsa-miR-6749-3p
- hsa-miR-5189-3p
- hsa-miR-6731-3p
- hsa-miR-548am-3p
- hsa-miR-7157-5p
- hsa-miR-4752
- hsa-miR-15b-5p
- hsa-miR-6717-5p
- hsa-miR-4463
- hsa-miR-4762-3p
- hsa-miR-4310
- hsa-miR-424-5p
- hsa-miR-6833-5p
- hsa-miR-892b
- hsa-miR-548aj-3p
- hsa-miR-1264
- hsa-miR-136-3p
- hsa-miR-892c-5p
- hsa-miR-340-5p
- hsa-miR-3159
- hsa-miR-6861-5p
- hsa-miR-3679-3p
- hsa-miR-1225-3p
- hsa-miR-16-5p
- hsa-miR-125a-3p
- hsa-miR-548p
- hsa-miR-526b-5p
- hsa-miR-6822-3p
- hsa-miR-195-5p
- hsa-miR-5582-3p
- hsa-miR-8057
- hsa-miR-1-3p
- hsa-miR-361-3p
- hsa-miR-8053
- hsa-miR-670-3p
- hsa-miR-6807-5p
- hsa-miR-4714-3p
- hsa-miR-3160-5p
- hsa-miR-5011-5p
- hsa-miR-548ah-3p
- hsa-miR-150-5p
- hsa-miR-7159-3p
- hsa-miR-6077
- hsa-miR-548ae-3p
- hsa-miR-548e-5p
- hsa-miR-664b-5p
- hsa-miR-4291
- hsa-miR-7-5p
- hsa-miR-548x-3p
- hsa-miR-1233-3p
- hsa-miR-4668-3p
- hsa-miR-548j-3p
- hsa-miR-6838-5p
- hsa-miR-885-5p
- hsa-miR-644a
- hsa-miR-145-3p
- hsa-miR-4482-3p
- hsa-miR-503-3p
- hsa-miR-374a-3p
- hsa-miR-497-5p
- hsa-miR-873-3p
- hsa-miR-26a-1-3p
- hsa-miR-4302
- hsa-miR-4289
- hsa-miR-3190-3p
- hsa-miR-548aq-3p
- hsa-miR-545-3p
